GO term: GDP biosynthetic process
Species: Homo sapiens
Database: Gene Ontology annotations
Description: The chemical reactions and pathways resulting in the formation of GDP, guanosine 5'-diphosphate.
Identifier: GO:0046711
Synonyms: GDP anabolism; GDP biosynthesis; GDP formation; GDP synthesis
Parent terms: is a purine ribonucleotide biosynthetic process; is a purine ribonucleoside diphosphate biosynthetic process; is a GDP metabolic process
Aspect: biological process
Evidence codes: IBA biological aspect of ancestor; IEA electronic annotation

Genes annotated directly (1):
- GUK1 (guanylate kinase 1): involved in, IBA; IEA
